Organism: Homo sapiens
Source: DisGeNET, curated associations
Class: Mental or Behavioral Dysfunction

Associated genes (115):
- ADARB2 (adenosine deaminase RNA specific B2 (inactive)): score 0.30; CTD; 1 papers
- ATP1B1 (ATPase Na+/K+ transporting subunit beta 1): score 0.30; CTD; 1 papers
- CDH13 (cadherin 13): score 0.30; CTD; 1 papers
- CFTR (CF transmembrane conductance regulator): score 0.30; CTD; 1 papers
- CHRM2 (cholinergic receptor muscarinic 2): score 0.30; CTD; 1 papers
- CHRNA5 (cholinergic receptor nicotinic alpha 5 subunit): score 0.30; CTD; 1 papers
- CNR1 (cannabinoid receptor 1): score 0.30; CTD; 3 papers
- CYP2D6 (cytochrome P450 family 2 subfamily D member 6 (gene/pseudogene)): score 0.30; CTD; 1 papers
- DDX1 (DEAD-box helicase 1): score 0.30; CTD; 1 papers
- DNAH8 (dynein axonemal heavy chain 8): score 0.30; CTD; 1 papers
- DOCK1 (dedicator of cytokinesis 1): score 0.30; CTD; 1 papers
- DRD2 (dopamine receptor D2): score 0.30; CTD; 1 papers
- DSCAM (DS cell adhesion molecule): score 0.30; CTD; 1 papers
- EHHADH (enoyl-CoA hydratase and 3-hydroxyacyl CoA dehydrogenase): score 0.30; CTD; 1 papers
- ETV6 (ETS variant transcription factor 6): score 0.30; CTD; 1 papers
- FAAH (fatty acid amide hydrolase): score 0.30; CTD; 2 papers
- FHIT (fragile histidine triad diadenosine triphosphatase): score 0.30; CTD; 1 papers
- GRIA4 (glutamate ionotropic receptor AMPA type subunit 4): score 0.30; CTD; 1 papers
- GRIK2 (glutamate ionotropic receptor kainate type subunit 2): score 0.30; CTD; 1 papers
- GRM5 (glutamate metabotropic receptor 5): score 0.30; CTD; 1 papers
- GRM7 (glutamate metabotropic receptor 7): score 0.30; CTD; 1 papers
- INSR (insulin receptor): score 0.30; CTD; 1 papers
- AFF3 (ALF transcription elongation factor 3): score 0.30; CTD; 1 papers
- ABLIM1 (actin binding LIM protein 1): score 0.30; CTD; 1 papers
- MSRA (methionine sulfoxide reductase A): score 0.30; CTD; 1 papers
- MYO6 (myosin VI): score 0.30; CTD; 1 papers
- NPY (neuropeptide Y): score 0.30; CTD; 1 papers
- NRCAM (neuronal cell adhesion molecule): score 0.30; CTD; 1 papers
- OPRD1 (opioid receptor delta 1): score 0.30; CTD; 2 papers
- OPRM1 (opioid receptor mu 1): score 0.30; CTD; 1 papers
- PBX1 (PBX homeobox 1): score 0.30; CTD; 1 papers
- PDE1C (phosphodiesterase 1C): score 0.30; CTD; 1 papers
- PMAIP1 (phorbol-12-myristate-13-acetate-induced protein 1): score 0.30; CTD; 1 papers
- PRKCE (protein kinase C epsilon): score 0.30; CTD; 1 papers
- PRKCH (protein kinase C eta): score 0.30; CTD; 1 papers
- QSOX1 (quiescin sulfhydryl oxidase 1): score 0.30; CTD; 1 papers
- RAD51B (RAD51 paralog B): score 0.30; CTD; 1 papers
- SLC6A4 (solute carrier family 6 member 4): score 0.30; CTD; 1 papers
- SLC10A2 (solute carrier family 10 member 2): score 0.30; CTD; 1 papers
- SLC22A3 (solute carrier family 22 member 3): score 0.30; CTD; 1 papers
- EIPR1 (EARP complex and GARP complex interacting protein 1): score 0.30; CTD; 1 papers
- CSRP3 (cysteine and glycine rich protein 3): score 0.30; CTD; 1 papers
- BCAR3 (BCAR3 adaptor protein, NSP family member): score 0.30; CTD; 1 papers
- MKNK1 (MAPK interacting serine/threonine kinase 1): score 0.30; CTD; 1 papers
- PRPF4 (pre-mRNA splicing tri-snRNP complex factor PRPF4): score 0.30; CTD; 1 papers
- PIWIL1 (piwi like RNA-mediated gene silencing 1): score 0.30; CTD; 1 papers
- NRXN3 (neurexin 3): score 0.30; CTD; 1 papers
- AKAP7 (A-kinase anchoring protein 7): score 0.30; CTD; 1 papers
- CXCL14 (C-X-C motif chemokine ligand 14): score 0.30; CTD; 1 papers
- CHD1L (chromodomain helicase DNA binding protein 1 like): score 0.30; CTD; 1 papers
- SLK (STE20 like kinase): score 0.30; CTD; 1 papers
- FARP1 (FERM, ARH/RhoGEF and pleckstrin domain protein 1): score 0.30; CTD; 1 papers
- PATJ (PATJ crumbs cell polarity complex component): score 0.30; CTD; 1 papers
- ABCC4 (ATP binding cassette subfamily C member 4 (PEL blood group)): score 0.30; CTD; 1 papers
- KLF12 (KLF transcription factor 12): score 0.30; CTD; 1 papers
- PLA2R1 (phospholipase A2 receptor 1): score 0.30; CTD; 1 papers
- LIMCH1 (LIM and calponin homology domains 1): score 0.30; CTD; 1 papers
- SAMD4A (sterile alpha motif domain containing 4A): score 0.30; CTD; 1 papers
- XPO6 (exportin 6): score 0.30; CTD; 1 papers
- FKBP15 (FKBP prolyl isomerase family member 15): score 0.30; CTD; 1 papers
- SYNE1 (spectrin repeat containing nuclear envelope protein 1): score 0.30; CTD; 1 papers
- RHBDD3 (rhomboid domain containing 3): score 0.30; CTD; 1 papers
- TIAM2 (TIAM Rac1 associated GEF 2): score 0.30; CTD; 1 papers
- FAM184B (family with sequence similarity 184 member B): score 0.30; CTD; 1 papers
- CTNNA3 (catenin alpha 3): score 0.30; CTD; 1 papers
- CD274 (CD274 molecule): score 0.30; CTD; 1 papers
- NME7 (NME/NM23 family member 7): score 0.30; CTD; 1 papers
- POLR1D (RNA polymerase I and III subunit D): score 0.30; CTD; 1 papers
- SLC45A2 (solute carrier family 45 member 2): score 0.30; CTD; 1 papers
- MPC1 (mitochondrial pyruvate carrier 1): score 0.30; CTD; 1 papers
- CHCHD3 (coiled-coil-helix-coiled-coil-helix domain containing 3): score 0.30; CTD; 1 papers
- APPL2 (adaptor protein, phosphotyrosine interacting with PH domain and leucine zipper 2): score 0.30; CTD; 1 papers
- CCDC91 (coiled-coil domain containing 91): score 0.30; CTD; 1 papers
- PACS1 (phosphofurin acidic cluster sorting protein 1): score 0.30; CTD; 1 papers
- FRMD4A (FERM domain containing 4A): score 0.30; CTD; 1 papers
- WDR11 (WD repeat domain 11): score 0.30; CTD; 1 papers
- PARVA (parvin alpha): score 0.30; CTD; 1 papers
- MYO5C (myosin VC): score 0.30; CTD; 1 papers
- TENM2 (teneurin transmembrane protein 2): score 0.30; CTD; 1 papers
- GBA3 (glucosylceramidase beta 3 (gene/pseudogene)): score 0.30; CTD; 1 papers
- XYLT1 (xylosyltransferase 1): score 0.30; CTD; 1 papers
- CSMD1 (CUB and Sushi multiple domains 1): score 0.30; CTD; 1 papers
- CDCP1 (CUB domain containing protein 1): score 0.30; CTD; 1 papers
- PCDH15 (protocadherin related 15): score 0.30; CTD; 1 papers
- FAM184A (family with sequence similarity 184 member A): score 0.30; CTD; 1 papers
- ZNF385D (zinc finger protein 385D): score 0.30; CTD; 1 papers
- TTC21B (tetratricopeptide repeat domain 21B): score 0.30; CTD; 1 papers
- THSD4 (thrombospondin type 1 domain containing 4): score 0.30; CTD; 1 papers
- SEMA6D (semaphorin 6D): score 0.30; CTD; 1 papers
- CSRNP3 (cysteine and serine rich nuclear protein 3): score 0.30; CTD; 1 papers
- ZNF606 (zinc finger protein 606): score 0.30; CTD; 1 papers
- FHOD3 (formin homology 2 domain containing 3): score 0.30; CTD; 1 papers
- COLEC12 (collectin subfamily member 12): score 0.30; CTD; 1 papers
- LRMDA (leucine rich melanocyte differentiation associated): score 0.30; CTD; 1 papers
- RTL6 (retrotransposon Gag like 6): score 0.30; CTD; 1 papers
- HYCC1 (hyccin PI4KA lipid kinase complex subunit 1): score 0.30; CTD; 1 papers
- AGBL4 (AGBL carboxypeptidase 4): score 0.30; CTD; 1 papers
- ZNF804A (zinc finger protein 804A): score 0.30; CTD; 1 papers
- CADPS2 (calcium dependent secretion activator 2): score 0.30; CTD; 1 papers
- SLC2A13 (solute carrier family 2 member 13): score 0.30; CTD; 1 papers
- XKR4 (XK related 4): score 0.30; CTD; 1 papers
- CSMD3 (CUB and Sushi multiple domains 3): score 0.30; CTD; 1 papers
- ANO4 (anoctamin 4): score 0.30; CTD; 1 papers
- BPIFA2 (BPI fold containing family A member 2): score 0.30; CTD; 1 papers
- MACROD2 (mono-ADP ribosylhydrolase 2): score 0.30; CTD; 1 papers
- MPP7 (MAGUK p55 scaffold protein 7): score 0.30; CTD; 1 papers
- SPMIP5 (sperm microtubule inner protein 5): score 0.30; CTD; 1 papers
- LDLRAD3 (low density lipoprotein receptor class A domain containing 3): score 0.30; CTD; 1 papers
- OR51E1 (olfactory receptor family 51 subfamily E member 1): score 0.30; CTD; 1 papers
- C19orf18 (chromosome 19 open reading frame 18): score 0.30; CTD; 1 papers
- ZNF366 (zinc finger protein 366): score 0.30; CTD; 1 papers
- CERS6 (ceramide synthase 6): score 0.30; CTD; 1 papers
- HSPA12A (heat shock protein family A (Hsp70) member 12A): score 0.30; CTD; 1 papers
- TMPRSS7 (transmembrane serine protease 7): score 0.30; CTD; 1 papers
- C5orf63 (chromosome 5 open reading frame 63): score 0.30; CTD; 1 papers

Disease: Organic Mental Disorders, Substance-Induced
UMLS: C0029231
